microRNA set: GO0042110 t cell activation
Species: Rattus norvegicus
Database: miEAA, miRWalk GO mature

microRNAs (2):
rno-miR-23b-3p, rno-miR-1-3p
